Phenotype: Mauthner neuron
Species: Danio rerio
Database: ZFIN single-gene phenotypes, by affected structure or process
Description: Is a hindbrain interneuron.  Giant reticulospinal neurons possessing thick crossed axons and positioned dorsally in the hindbrain tegmentum at the level of entrance of the eighth cranial nerve.  The Mauthner neuron is paired. The M-cell has two large invariant dendrites: The lateral dendrite terminates in the sensory neuropil of the acoustico-lateral area, and the ventral dendrite terminates in the neuropil of the motor tegmentum. Fine dendrites are present, and mostly arise from three regions; from the terminus of each major dendrite and from the ventral surface of the perikaryon.
Identifier: ZFA:0009149
Parent terms: is a reticulospinal neuron; is a CNS short range interneuron; part of medulla oblongata; part of rhombomere 4
Aspect: zebrafish anatomy

Genes whose perturbation gives this phenotype (40):
- cdh2 (cadherin 2, type 1, N-cadherin (neuronal)): (mislocalised) cdh2<tj250a/tj250a> ZDB-PUB-970210-17; (displaced to rhombomere posterior region) cdh2<tj250a/tj250a> ZDB-PUB-970210-17; (irregular spatial pattern) cdh2<r210/r210> ZDB-PUB-020716-24
- gjd2a: (chemical synaptic transmission increased frequency) gjd2a<fh437/fh437> ZDB-PUB-210429-4; (synapse absent) gjd2a<fh437/fh437>; zf206Et (AB/TU) ZDB-PUB-170523-6; (dendrite decreased amount) gjd2a<fh437/fh437>; zf206Et ZDB-PUB-210429-4; 6 more
- chd7 (chromodomain helicase DNA binding protein 7): (myelin sheath decreased thickness) chd7<ah517/ah517> (AB) ZDB-PUB-230910-59; (myelination decreased process quality) chd7<ah517/ah517>; ue2Tg (AB) ZDB-PUB-230910-59; (myelin sheath decreased distribution) chd7<ah517/ah517>; ue2Tg (AB) ZDB-PUB-230910-59
- myrf (myelin regulatory factor): (action potential propagation decreased process quality) myrf<ue70/ue70> (TL) ZDB-PUB-210922-24; (myelin sheath decreased thickness) myrf<ue70/ue70> (TL) ZDB-PUB-210922-24
- auts2a (activator of transcription and developmental regulator AUTS2 a): (neuronal cell body decreased volume) auts2a<ncb104/ncb104> (AB) ZDB-PUB-210922-22; (dendrite decreased length) auts2a<ncb104/ncb104> (AB) ZDB-PUB-210922-22; (regulation of action potential firing pattern decreased process quality) auts2a<ncb104/ncb104> (AB) ZDB-PUB-210922-22; 1 more
- zdhhc17 (zDHHC palmitoyltransferase 17): (axon initial segment decreased amount) zdhhc17<p408/p408>; nkhspgffdmc130AEt; p201Tg ZDB-PUB-200606-33; (axon initial segment decreased amount) zdhhc17<p174/p174>; nkhspgffdmc130AEt; p201Tg ZDB-PUB-200606-33
- appb (amyloid beta precursor protein b): (microtubule decreased amount) WT + MO3-appb ZDB-PUB-120503-12; (microtubule cytoskeleton decreased mass density) WT + MO3-appb ZDB-PUB-120503-12
- gmds (GDP-mannose 4,6-dehydratase): (increased amount) gmds<p31erb/p31erb> ZDB-PUB-101115-11
- gjd1a (gap junction protein delta 1a): (synapse absent) gjd1a<fh360/fh360>; zf206Et (AB/TU) ZDB-PUB-170523-6; (dendrite decreased amount) gjd1a<fh436/fh436>; zf206Et ZDB-PUB-210429-4; (synapse absent) gjd1a<fh436/fh436> ZDB-PUB-150414-2; 10 more
- cacng2a (calcium voltage-gated channel auxiliary subunit gamma 2a): (AMPA selective glutamate receptor signaling pathway decreased magnitude) AB + MO1-cacng2a ZDB-PUB-150717-9; (has fewer parts of type Mauthner neuron AMPA glutamate receptor complex) AB + MO1-cacng2a ZDB-PUB-150717-9; (AMPA selective glutamate receptor signaling pathway decreased rate) AB + MO1-cacng2a ZDB-PUB-150717-9
- tjp1b (tight junction protein 1b): (gap junction absent) tjp1b<b1370/b1370>; zf206Et (AB/TU) ZDB-PUB-180807-11; (synapse assembly decreased process quality) tjp1b<b1435/b1435>; zf206Et (AB/TU) ZDB-PUB-220722-2; (synapse absent) tjp1b<fh448/+>; tjp1b<fh449/+> ZDB-PUB-150414-2; 9 more
- tcf7l1b (transcription factor 7 like 1b): (axon fasciculation) AB + MO1-tcf7l1b ZDB-PUB-040916-2; (axon decreased length) AB + MO1-tcf7l1b ZDB-PUB-040916-2
- camk2a (calcium/calmodulin dependent protein kinase II alpha): (dendrite increased branchiness) WT + MO3-camk2a ZDB-PUB-140723-10; (dendrite morphogenesis process quality) WT + MO3-camk2a ZDB-PUB-140723-10; (NMDA glutamate receptor activity decreased process quality) WT + MO1-camk2a ZDB-PUB-140723-10; 3 more
- dolk (dolichol kinase): (neuronal cell body mislocalised) dolk<p420/p420> ZDB-PUB-210602-11; (axon initial segment absent) dolk<p420/p420> ZDB-PUB-210602-11; (neuronal cell body increased amount) dolk<p420/p420> ZDB-PUB-210602-11
- lamc1 (laminin subunit gamma 1): (axon mislocalised medially) lamc1<ti263a/ti263a> ZDB-PUB-970210-9
- dusp2 (dual specificity phosphatase 2): (decreased amount) EKW + MO1-dusp2 ZDB-PUB-180317-1
- kifbp (kinesin family binding protein): (posterior region has fewer parts of type Mauthner neuron myelin sheath) kifbp<st23/st23>; ue1Tg ZDB-PUB-161008-3
- ccnk (cyclin K): (axon absent) zf206Et + MO1-ccnk ZDB-PUB-180821-2
- wfs1b (Wolfram syndrome 1b (wolframin)): (axon regeneration decreased rate of continuous process) wfs1b<ah828/ah828>; zf206Et ZDB-PUB-221218-6; (axon regeneration decreased process quality) wfs1b<ah828/ah828>; zf206Et ZDB-PUB-221218-6
- slc26a2 (solute carrier family 26 member 2): (excitatory postsynaptic potential amplitude) AB + MO1-slc26a2 ZDB-PUB-150917-4
- kcnab2b (potassium voltage-gated channel subfamily A regulatory beta subunit 2b): (transmission of nerve impulse process quality) zf206Et + MO1-kcnab2b ZDB-PUB-140210-31; (action potential process quality) zf206Et + MO1-kcnab2b ZDB-PUB-140210-31; (action potential increased occurrence) zf206Et + MO1-kcnab2b ZDB-PUB-140210-31; 1 more
- cacng2b (calcium voltage-gated channel auxiliary subunit gamma 2b): (AMPA selective glutamate receptor signaling pathway increased rate) AB + MO1-cacng2b ZDB-PUB-150717-9
- ccsapb (centriole, cilia and spindle associated protein b): (decreased amount) AB + MO1-ccsapb + MO4-tp53 ZDB-PUB-120412-14
- nbeaa (neurobeachin a): (synapse assembly process quality) nbeaa<fh364/fh364>; zf206Et (AB/TU) ZDB-PUB-141209-8; (dendrite complexity) nbeaa<fh364/fh364>; zf206Et (AB/TU) ZDB-PUB-141209-8; (synapse decreased amount) nbeaa<fh364/fh364>; zf206Et (AB/TU) ZDB-PUB-141209-8
- vps11 (VPS11 core subunit of CORVET and HOPS complexes): (myelination decreased process quality) vps11<wsu3/wsu3> (AB) ZDB-PUB-220305-2
- mib1 (MIB E3 ubiquitin protein ligase 1): (increased amount) mib1<ta52b/ta52b> ZDB-PUB-040916-2; (axon fasciculation) mib1<ta52b/ta52b> ZDB-PUB-040916-2; (increased amount) mib1<hi904Tg> ZDB-PUB-101115-11; 1 more
- robo3 (roundabout, axon guidance receptor, homolog 3 (Drosophila)): (axon mislocalised) robo3<tx209/tx209>; j1229aGt ZDB-PUB-090616-24; (axon mislocalised) robo3<tw204/tw204> ZDB-PUB-090616-24; (axon mislocalised) robo3<tx209/tx209> ZDB-PUB-090616-24; 1 more
- etfa (electron transfer flavoprotein subunit alpha): (mitochondrion swollen) etfa<vu463/vu463> ZDB-PUB-130710-30
- fbxo5 (F-box protein 5): (axon decreased amount) fbxo5<x1/x1> ZDB-PUB-130514-1
- hoxb1a (homeobox B1a): (absent) hoxb1a<um191/+>; hoxb1a<um192/+> ZDB-PUB-140607-12; (absent) hoxb1a<sa1191/sa1191> ZDB-PUB-180303-2
- lingo1b (leucine rich repeat and Ig domain containing 1b): (myelination increased process quality) WT + MO2-lingo1b ZDB-PUB-140102-9; (myelin sheath increased thickness) WT + MO2-lingo1b ZDB-PUB-140102-9; (decreased diameter) WT + MO2-lingo1b ZDB-PUB-140102-9
- casr (calcium sensing receptor): (cell body increased area) casr<p190/p190>; nkhspgffdmc130AEt; p201Tg ZDB-PUB-180424-2
- fbln5 (fibulin 5): (myelination decreased process quality) nkuasgfp1aTg; ue101Tg + MO1-fbln5 ZDB-PUB-201028-6
- notch1a (notch receptor 1a): (increased amount) notch1a<b420/b420> (AB) ZDB-PUB-010813-2; (axon collateral decreased amount) notch1a<b420/b420> ZDB-PUB-030908-3; (axon collateral decreased amount) notch1a<tp37/tp37> ZDB-PUB-030908-3; 4 more
- mycbp2 (MYC binding protein 2): (axon extension involved in regeneration process quality) mycbp2<tn207b/tn207b>; nkhspGFF62ATg; p201Tg ZDB-PUB-190604-1; (axon regeneration process quality) mycbp2<tn207b/tn207b>; nkhspGFF62ATg; p201Tg ZDB-PUB-190604-1
- dla (deltaA): (axon fasciculation) dla<dx2/dx2> ZDB-PUB-040916-2; (increased amount) dla<dx2/dx2> ZDB-PUB-040916-2; (increased amount) dla<hi781Tg> ZDB-PUB-101115-11
- dusp6 (dual specificity phosphatase 6): (decreased amount) EKW + MO3-dusp6 ZDB-PUB-180317-1
- rgs4 (regulator of G protein signaling 4): (axon morphology) TU + MO4-rgs4 ZDB-PUB-121016-35
- hoxb1b (homeobox B1b): (absent) hoxb1b<ua1006/ua1006> ZDB-PUB-180303-2; (absent) hoxb1b<um197/um197> ZDB-PUB-140607-12; (decreased amount) hoxb1b<um197/um197> ZDB-PUB-140607-12
- pbx4 (pre-B-cell leukemia transcription factor 4): (absent) pbx4<b557/b557> ZDB-PUB-011109-11
